# BIOCARTA_MITR_PATHWAY

Organism: Rattus norvegicus
Source: MSigDB C2, Enrichment Map gene sets
Note: members projected from human orthologs

Genes (4):
Camk1g, Myod1, Camk1, Ywhah
